copper ion binding
Schizosaccharomyces pombe, Gene Ontology annotations

Binding to a copper (Cu) ion.

Identifier: GO:0005507
Synonyms: copper binding
Parent terms: is a transition metal ion binding
Aspect: molecular function
Evidence codes: IBA biological aspect of ancestor; IEA electronic annotation; IMP mutant phenotype; ISO sequence orthology; ISS sequence or structural similarity; TAS traceable author statement

Genes annotated directly (12):
- cao1 (Cu(2+) amine oxidase Cao1): enables, IEA; IBA
- cao2 (Cu(2+) amine oxidase-like protein Cao2): enables, IEA; IBA
- ccc2 (Cu(2+) transporting ATPase Ccc2): enables, IBA
- cmc1 (cytochrome c oxidase assembly protein Cmc1): enables, ISO
- cmc2 (cytochrome c oxidase biogenesis protein cmc2): enables, ISO PMID:21270388
- cox1 (cytochrome oxidase subunit 1): enables, TAS PMID:35666203
- cox1101 (rsm22-cox11 tandem protein cox1101): enables, IEA; ISO
- cox1102 (rsm22-cox11 tandem protein cox1102): enables, IEA; ISO
- cox19 (Cu chaperone): enables, ISO
- cuf1 (Cu-sensing transcription factor Cuf1): enables, IMP PMID:16467469; IEA; IBA
- sco1 (copper chaperone Sco1): enables, IEA; ISS
- sod1 (superoxide dismutase Sod1): enables, IEA; IBA

Genes annotated directly: enables, IEA (4):
- cuf2 (Cu metalloregulatory transcription factor Cuf2)
- cox17 (cytochrome C oxidase copper chaperone Cox17)
- cox2 (cytochrome oxidase subunit 2)
- fio1 (Fe transporter/Cu oxidase Fio1)
